Organism: Candida parapsilosis CDC317
Source: Gene Ontology annotations
Aspect: molecular function
Evidence codes: IEA electronic annotation

Genes annotated directly (1):
- COF1 (cofilin): enables, IEA

GO term: actin filament debranching activity
Binding to an actin filament and promoting the dissociation of an actin filament branch.
Identifier: GO:0140775
Synonyms: actin debranching activity
Parent terms: is a protein-containing complex destabilizing activity
